Regulator: ARID4A (AT-rich interaction domain 4A)
Species: Homo sapiens
Database: RegNetwork

Targets (6):
- HDAC1 (histone deacetylase 1)
- HDAC2 (histone deacetylase 2)
- BRMS1 (BRMS1 transcriptional repressor and anoikis regulator)
- EID1 (EP300 interacting inhibitor of differentiation 1)
- SIN3A (SIN3 transcription regulator family member A)
- HDAC3 (histone deacetylase 3)
